Organism: Caenorhabditis elegans
Source: WormEnrichr library GO Cellular Component GeneRIF Predicted zscore
Set type: genes predicted for the term from their co-expression with genes already linked to it

Genes (200):
aap-1, aka-1, ani-2, ani-3, athp-2, atx-3, B0001.2, B0041.8, bath-34, C06A5.3, C08F8.3, C09D4.4, C14C11.2, C17G10.1, C30G12.6, C34C12.2, C47G2.4, C50B6.3, catp-6, cdk-11.1, cec-10, ceh-92, cids-2, clk-2, cogc-2,
cogc-8, cpb-3, cpf-1, cpg-4, D1044.6, D1069.3, D2005.4, D2023.6, D2030.7, daf-18, deps-1, duo-3, dvc-1, egg-3, ekl-6, eri-1, exo-1, F02E8.4, F25G6.9, F26G1.1, F30F8.1, F33H2.2, F45F2.10, F54D5.2, F54D5.9,
F55A11.4, F55H2.7, fan-1, fbf-1, fbxa-129, fbxl-2, fem-3, fubl-4, gei-14, gen-1, gld-3, glh-2, glp-1, gon-4, H04D03.2, hda-6, hil-4, hil-5, him-1, hira-1, hrpk-2, ikke-1, ima-2, ints-11, ints-2,
ints-4, inx-14, K04F10.3, K06B9.4, K09E3.7, K12D12.5, kbrl-1, kin-18, klp-19, lotr-1, madf-6, madf-8, mans-4, meg-2, melo-2, mes-6, met-2, metl-17, mex-5, mfsd-13.1, mip-2, mom-2, mre-11, msh-5, msh-6,
mtg-1, natc-1, nefr-1, nfx-1, nish-1, nkcc-1, nop-1, npp-15, npp-16, oef-1, orc-1, pash-1, pcaf-1, pde-12, pgap-1, picc-1, piga-1, pir-2, plk-1, polk-1, polq-1, ptr-2, puf-6, R05D3.12, R06C7.2,
R10H10.7, R119.1, R148.4, rad-54.L, rbg-3, rde-10, rec-1, rev-3, rmh-1, rpap-2, rrf-3, rsa-2, rtel-1, sac-2, sap-140, set-14, set-31, sin-3, skpt-1, snpc-1.1, snpc-3.4, spd-2, spn-4, spo-11, spsb-2,
sun-1, syp-4, szy-4, T05F1.2, T05H10.1, T10B11.8, T10E9.2, T11G6.5, T12C9.7, T13F2.6, T14B4.3, T26A5.6, toca-2, trcs-1, tre-1, trm-1, ttc-17, ubc-6, ufd-3, usp-46, uvs-1, viln-1, vps-33.2, vps-51, W05F2.6,
W06B4.1, wago-1, wapl-1, wdr-20, wdr-83, wht-2, Y18D10A.11, Y24F12A.1, Y37H2A.18, Y47G6A.25, Y54G11A.3, Y55F3AM.9, Y57A10A.4, Y57A10A.5, Y57E12AL.1, ythc-2, ZC317.7, ZC477.3, zif-1, ZK1236.1, ZK809.5, ZK973.1, ztf-1, ztf-18, ztf-23

Gene list: U1 snRNP (GO:0005685)
